# histone acetyltransferase activity

Organism: Candida dubliniensis CD36
Source: Gene Ontology annotations
Aspect: molecular function
Evidence codes: IEA electronic annotation

Catalysis of the reaction: L-lysyl-[histone] + acetyl-CoA = N6-acetyl-L-lysyl-[histone] + CoA + H+.

Genes annotated directly (1):
- RTT109 (H3 histone acetyltransferase): enables, IEA

Further genes annotated to more specific terms (3):
ESA1, GCN5, HAT1

Identifier: GO:0004402
Synonyms: histone acetylase activity; histone lysine acetyltransferase activity
Parent terms: is a protein-lysine-acetyltransferase activity; is a histone modifying activity
Child terms with annotated genes: histone H3 acetyltransferase activity (2); histone H4 acetyltransferase activity (1)
